Disease: benign recurrent intrahepatic cholestasis 2
Species: Drosophila melanogaster
Database: Alliance of Genome Resources disease annotations
Description: A benign recurrent intrahepatic cholestasis characterized by autosomal recessive inheritance that has material basis in mutation in the ABCB11 gene on chromosome 2q31.
Identifier: DOID:0070232
Synonyms: benign recurrent intrahepatic cholestasis 2 (BRIC2); benign recurrent intrahepatic cholestasis type 2; BRIC2; BRIC type 2
Parent terms: is a autosomal recessive disease; is a benign recurrent intrahepatic cholestasis
Evidence codes: IEA electronic annotation

Associated genes (1):
- Mdr50 (Multi drug resistance 50): implicated via orthology, IEA based on ABCB11 (Hsa)
